# fungal-type cell wall assembly

Organism: Schizosaccharomyces pombe
Source: Gene Ontology annotations
Aspect: biological process
Evidence codes: IMP mutant phenotype; ISS sequence or structural similarity

The aggregation, arrangement and bonding together of a set of components to form a fungal-type cell wall.

Genes annotated directly (3):
- aah1 (GPI-anchored glycosyl hydrolase family 13 protein): involved in, ISS
- aah3 (GPI-anchored glycosyl hydrolase family 13 protein): involved in, ISS
- gas1 (1,3-beta-glucanosyltransferase Gas1): involved in, IMP PMID:21124977

Further genes annotated to more specific terms (5):
cda1 chs1 isp3 mde10 rgf2

Identifier: GO:0071940
Parent terms: is a fungal-type cell wall organization; is a cell wall assembly; part of fungal-type cell wall biogenesis
Child terms with annotated genes: ascospore wall assembly (5)
